strabismus
Homo sapiens, Rat Genome Database disease ontology annotations

A hyperopia that is characterized by eyes that do not properly align with each other when looking at an object.

Identifier: DOID:540
Synonyms: Comitant Strabismus; Convergent Comitant Strabismus; Noncomitant Strabismus; Phoria; phorias; squint
Parent terms: is a ocular motility disease; is a hyperopia
Child terms with annotated genes: 3MC syndrome 2 (3); paralytic squint (8); exotropia (82); conjugate gaze palsy (1); Duane retraction syndrome (15); BROWN SYNDROME (5); Alazami-Yuan Syndrome (1); Impaired intellectual development, anterior maxillary protrusion, and strabismus (1); hypertropia (2); esotropia (109); hypotropia (2)
Evidence codes: IAGP association of genotype and phenotype; IEP expression pattern

Genes annotated directly (218):
- AARS1: IAGP from ClinVar PMID:25741868
- ABCA4: IAGP from ClinVar PMID:10958761
- ACTL6B: IAGP from ClinVar PMID:25741868
- ADAR: IAGP from ClinVar PMID:25741868
- AFG2A: IAGP from ClinVar PMID:25741868
- AHDC1: IAGP from ClinVar; IAGP from ClinVar PMID:24791903
- ALDH18A1: IAGP from ClinVar PMID:25741868
- ALG3: IAGP from ClinVar PMID:25741868
- ANKRD11 (ankyrin repeat domain 11): IAGP from ClinVar; IAGP from ClinVar PMID:25741868
- ANKRD17: IAGP from ClinVar PMID:25741868
- AP4M1: IAGP from ClinVar PMID:24700674
- ARFGEF1: IAGP from ClinVar PMID:25741868
- ARID1A: IAGP from ClinVar; IAGP from ClinVar PMID:25741868
- ARID1B (AT-rich interaction domain 1B): IAGP from ClinVar; IAGP from ClinVar PMID:17576681; IAGP from ClinVar PMID:22426309; 1 more
- ARID2: IAGP from ClinVar PMID:25741868
- ASH1L: IAGP from ClinVar PMID:25741868
- ASXL3: IAGP from ClinVar; IAGP from ClinVar PMID:25741868
- ATP1A3: IAGP from ClinVar PMID:20301294
- ATP2B2: IAGP from ClinVar PMID:25741868
- ATRX: IAGP from ClinVar PMID:25741868
- AUTS2: IAGP from ClinVar PMID:25741868
- BICD2: IAGP from ClinVar PMID:25741868
- BMP4: IEP PMID:14710472
- BRAF: IAGP from ClinVar PMID:15035987; IAGP from ClinVar PMID:25741868
- C12orf57: IAGP from ClinVar PMID:25741868
- CACNA1A: IAGP from ClinVar PMID:10371528; IAGP from ClinVar PMID:11439943; IAGP from ClinVar PMID:25741868
- CACNA1B (calcium voltage-gated channel subunit alpha1 B): IAGP from ClinVar PMID:25741868
- CACNA1D: IAGP from ClinVar; IAGP from ClinVar PMID:25741868
- CACNA1G: IAGP from ClinVar PMID:25741868
- CACNA2D1: IAGP from ClinVar PMID:25741868
- CALM1: IAGP from ClinVar PMID:25741868
- CAMK2D (calcium/calmodulin dependent protein kinase II delta): IAGP from ClinVar PMID:25741868
- CAV1: IAGP from ClinVar PMID:25741868
- CBL: IAGP from ClinVar PMID:20619386
- CC2D1A: IAGP from ClinVar PMID:25741868
- CCDC88C: IAGP from ClinVar PMID:18414213; IAGP from ClinVar PMID:25062847
- CDH23: IAGP from ClinVar PMID:25741868
- CDK13 (cyclin dependent kinase 13): IAGP from ClinVar PMID:25741868
- CDKL5: IAGP from ClinVar PMID:21318334
- CHAMP1: IAGP from ClinVar; IAGP from ClinVar PMID:25741868
- CHD3: IAGP from ClinVar PMID:25741868
- CHD7 (chromodomain helicase DNA binding protein 7): IAGP from ClinVar PMID:25741868
- CIC (capicua transcriptional repressor): IAGP from ClinVar PMID:25741868
- CIT: IAGP from ClinVar PMID:25741868
- CLCN6: IAGP from ClinVar PMID:25741868
- CLN8: IAGP from ClinVar PMID:21990111
- CLTC: IAGP from ClinVar PMID:25741868
- CNOT1 (CCR4-NOT transcription complex subunit 1): IAGP from ClinVar PMID:25741868
- CNTNAP2: IAGP from ClinVar PMID:19896112
- COL1A2: IAGP from ClinVar PMID:28492532
- CREBBP: IAGP from ClinVar PMID:16757948; IAGP from ClinVar PMID:25741868
- CRELD1: IAGP from ClinVar PMID:25741868
- CSF1R: IAGP from ClinVar PMID:24120500
- CSNK2A1: IAGP from ClinVar PMID:11574463
- CTCF: IAGP from ClinVar PMID:25741868
- CTNNB1 (catenin beta 1): IAGP from ClinVar; IAGP from ClinVar PMID:23033978; IAGP from ClinVar PMID:25741868
- DDX3X: IAGP from ClinVar; IAGP from ClinVar PMID:22722829; IAGP from ClinVar PMID:26235985
- DEAF1: IAGP from ClinVar; IAGP from ClinVar PMID:25741868
- DGKE: IAGP from ClinVar PMID:23274426
- DHX30: IAGP from ClinVar PMID:28327206
- DHX9: IAGP from ClinVar PMID:25741868
- DLAT (dihydrolipoamide S-acetyltransferase): IAGP from ClinVar PMID:25741868
- DLG4: IAGP from ClinVar PMID:25741868
- DOT1L: IAGP from ClinVar PMID:37827158
- DPP6: IAGP from ClinVar PMID:25741868
- DYNC1H1: IAGP from ClinVar PMID:10862709; IAGP from ClinVar PMID:18466635; IAGP from ClinVar PMID:25741868
- DYRK1A (dual specificity tyrosine phosphorylation regulated kinase 1A): IAGP from ClinVar PMID:25944381
- DYSF (dysferlin): IAGP from ClinVar PMID:19084402
- EBF3: IAGP from ClinVar PMID:25741868
- EIF2S3: IAGP from ClinVar PMID:25741868
- EP300: IAGP from ClinVar; IAGP from ClinVar PMID:25741868
- EPG5: IAGP from ClinVar PMID:25741868
- ESPN: IAGP from ClinVar PMID:25741868
- EXOSC9: IAGP from ClinVar PMID:25741868
- FBN2: IAGP from ClinVar PMID:30311386
- FDXR: IAGP from ClinVar PMID:25741868
- FGFR2: IAGP from ClinVar PMID:10067911
- FOXG1: IAGP from ClinVar PMID:19578037
- FOXP1: IAGP from ClinVar PMID:25741868; IAGP from ClinVar PMID:34109629
- GABRB2: IAGP from ClinVar; IAGP from ClinVar PMID:25741868
- GABRG2: IAGP from ClinVar PMID:22539854
- GATAD2B: IAGP from ClinVar; IAGP from ClinVar PMID:25741868
- GJB2: IAGP from ClinVar PMID:10204859
- GLDC: IAGP from ClinVar PMID:25741868
- GNAS: IAGP from ClinVar PMID:11600516
- GNB1: IAGP from ClinVar PMID:25741868
- GPR179: IAGP from ClinVar PMID:22325361
- GRIN2B: IAGP from ClinVar; IAGP from ClinVar PMID:25741868; IAGP from ClinVar PMID:28492532
- GRM1: IAGP from ClinVar PMID:25741868
- HARS1: IAGP from ClinVar PMID:17576681; IAGP from ClinVar PMID:25741868
- HCFC1: IAGP from ClinVar PMID:25741868; IAGP from ClinVar PMID:28492532
- HECW2: IAGP from ClinVar; IAGP from ClinVar PMID:25741868
- HIBCH: IAGP from ClinVar PMID:25741868
- HNF4A: IAGP from ClinVar PMID:18356407
- HPDL: IAGP from ClinVar PMID:25741868
- HUWE1: IAGP from ClinVar; IAGP from ClinVar PMID:25741868
- IL1RAPL1: IAGP from ClinVar PMID:25741868
- ITPR1: IAGP from ClinVar PMID:10664581
- KANSL1 (KAT8 regulatory NSL complex subunit 1): IAGP from ClinVar PMID:22544363; IAGP from ClinVar PMID:25741868
- KAT6A: IAGP from ClinVar; IAGP from ClinVar PMID:17374998
- KAT6B: IAGP from ClinVar PMID:22077973; IAGP from ClinVar PMID:25741868
- KCNQ2: IAGP from ClinVar PMID:17576681
- KCNQ3: IAGP from ClinVar PMID:28492532
- KDM3B: IAGP from ClinVar PMID:25741868
- KDM5C: IAGP from ClinVar PMID:25741868
- KIAA0586: IAGP from ClinVar PMID:25741868
- KIF11: IAGP from ClinVar PMID:25741868
- KIF1A: IAGP from ClinVar PMID:25741868
- KIF7: IAGP from ClinVar PMID:25741868
- KMT2C: IAGP from ClinVar PMID:25741868
- LAMA1: IAGP from ClinVar PMID:25741868
- LINS1: IAGP from ClinVar PMID:25741868
- MAGEL2: IAGP from ClinVar; IAGP from ClinVar PMID:25473036
- MAP2K2: IAGP from ClinVar PMID:17366577
- MAPK8IP3: IAGP from ClinVar PMID:25741868
- MAST1: IAGP from ClinVar PMID:25741868
- MBOAT7: IAGP from ClinVar PMID:25741868
- MECP2: IAGP from ClinVar PMID:10508514; IAGP from ClinVar PMID:25741868
- MED13L: IAGP from ClinVar; IAGP from ClinVar PMID:25741868
- MEF2C: IAGP from ClinVar PMID:25741868
- MORC2: IAGP from ClinVar PMID:25741868
- MRTFB: IAGP from ClinVar PMID:25741868
- MVK: IAGP from ClinVar PMID:10369261
- MYCBP2: IAGP from ClinVar PMID:36200388
- MYO7A (myosin VIIA): IAGP from ClinVar PMID:17361009
- MYT1L: IAGP from ClinVar PMID:25741868
- NAA10: IAGP from ClinVar PMID:25741868
- NAGLU (N-acetyl-alpha-glucosaminidase): IAGP from ClinVar PMID:37091313
- NALCN (sodium leak channel, non-selective): IAGP from ClinVar PMID:25683120; IAGP from ClinVar PMID:25741868; IAGP from ClinVar PMID:26923739
- NAXD: IAGP from ClinVar PMID:25741868
- NF1: IAGP from ClinVar PMID:10678181; IAGP from ClinVar PMID:10712197
- NF2 (NF2, moesin-ezrin-radixin like (MERLIN) tumor suppressor): IAGP from ClinVar PMID:25741868
- NFIX: IAGP from ClinVar PMID:25741868
- NGLY1: IAGP from ClinVar PMID:25741868
- NIPBL: IAGP from ClinVar PMID:25741868
- NOTCH2 (notch receptor 2): IAGP from ClinVar PMID:25741868
- NPC1: IAGP from ClinVar PMID:28492532
- NR2F1: IAGP from ClinVar PMID:28492532
- NUS1: IAGP from ClinVar; IAGP from ClinVar PMID:25741868
- OGT: IAGP from ClinVar PMID:25741868
- OPHN1: IAGP from ClinVar PMID:25741868
- OTX2: IAGP from ClinVar PMID:22715480
- PDHA1: IAGP from ClinVar PMID:25741868
- PHIP: IAGP from ClinVar PMID:25741868
- PITX2 (paired like homeodomain 2): IAGP from ClinVar PMID:28492532
- PMM2: IAGP from ClinVar PMID:10386614; IAGP from ClinVar PMID:28492532
- POGZ: IAGP from ClinVar PMID:21518873; IAGP from ClinVar PMID:25741868
- POLG: IAGP from ClinVar PMID:11555352; IAGP from ClinVar PMID:12210792
- POLR3A: IAGP from ClinVar PMID:21855841
- POMT1: IAGP from ClinVar PMID:17878207
- PPM1D: IAGP from ClinVar PMID:25741868
- PPP2R5D: IAGP from ClinVar PMID:25741868
- PUF60: IAGP from ClinVar PMID:25741868
- PYCR1: IAGP from ClinVar PMID:19648921
- PYGM: IAGP from ClinVar PMID:28492532
- QARS1: IAGP from ClinVar PMID:25741868
- RAB11A: IAGP from ClinVar PMID:25741868
- RNASEH2A: IAGP from ClinVar PMID:25741868
- RYR1: IAGP from ClinVar PMID:15731587; IAGP from ClinVar PMID:25741868
- SARS2: IAGP from ClinVar PMID:17576681; IAGP from ClinVar PMID:25741868
- SART3: IAGP from ClinVar PMID:37296101
- SATB2: IAGP from ClinVar PMID:25356970; IAGP from ClinVar PMID:25741868
- SCN2A: IAGP from ClinVar; IAGP from ClinVar PMID:23934111; IAGP from ClinVar PMID:23935176; 1 more
- SCN3A: IAGP from ClinVar PMID:25741868
- SCN9A: IAGP from ClinVar PMID:28492532
- SDHB: IAGP from ClinVar PMID:25741868
- SET: IAGP from ClinVar PMID:25741868
- SH3TC2: IAGP from ClinVar PMID:17576681
- SHANK2: IAGP from ClinVar PMID:25741868
- SHANK3: IAGP from ClinVar PMID:25741868
- SLC2A1: IAGP from ClinVar PMID:15622525; IAGP from ClinVar PMID:21555602; IAGP from ClinVar PMID:21832227
- SLC35A2: IAGP from ClinVar PMID:25741868
- SLC6A8: IAGP from ClinVar PMID:15154114
- SLC9A6: IAGP from ClinVar PMID:25741868
- SMARCA4: IAGP from ClinVar PMID:25741868
- SMCHD1: IAGP from ClinVar PMID:25741868
- SMS: IAGP from ClinVar PMID:25741868
- SNAPC4: IAGP from ClinVar PMID:36965478
- SNX14: IAGP from ClinVar PMID:25439728
- SOX5: IAGP from ClinVar PMID:25741868
- SPART: IAGP from ClinVar PMID:25741868
- SPTAN1: IAGP from ClinVar PMID:25741868
- SRRT: IAGP from ClinVar PMID:25741868
- STT3A: IAGP from ClinVar PMID:25741868
- SURF1: IAGP from ClinVar; IAGP from ClinVar PMID:10443880; IAGP from ClinVar PMID:17576681
- SYN1: IAGP from ClinVar PMID:15071120
- TAB2: IAGP from ClinVar PMID:25741868
- TBCD (tubulin folding cofactor D): IAGP from ClinVar PMID:25741868
- TBCK: IAGP from ClinVar PMID:25741868
- TCF20: IAGP from ClinVar PMID:25741868
- TCF4: IAGP from ClinVar; IAGP from ClinVar PMID:16199547; IAGP from ClinVar PMID:25741868
- TFAP2A: IAGP from ClinVar PMID:21204207
- TGFB3: IAGP from ClinVar PMID:25741868
- TGFBR2: IAGP from ClinVar PMID:17576681; IAGP from ClinVar PMID:25741868
- TMCO1: IAGP from ClinVar PMID:25741868
- TMEM67 (transmembrane protein 67): IAGP from ClinVar PMID:19466712
- TPM2: IAGP from ClinVar PMID:22832343
- TRAF7: IAGP from ClinVar PMID:25741868
- TRMT1: IAGP from ClinVar PMID:25741868
- TRMU: IAGP from ClinVar PMID:19732863
- TRPM3: IAGP from ClinVar PMID:25741868
- TUBA1A: IAGP from ClinVar PMID:23361065; IAGP from ClinVar PMID:25741868
- TUBB2A: IAGP from ClinVar PMID:25741868
- TUBB3: IAGP from ClinVar PMID:18414213; IAGP from ClinVar PMID:25741868
- TWNK: IAGP from ClinVar PMID:25741868
- UBA2: IAGP from ClinVar PMID:25741868
- UBE2I: IAGP from ClinVar PMID:25741868
- UBR5: IAGP from ClinVar PMID:23029623
- UNC80: IAGP from ClinVar; IAGP from ClinVar PMID:25741868
- UPF1: IAGP from ClinVar PMID:25741868
- VLDLR: IAGP from ClinVar PMID:25741868
- WAC: IAGP from ClinVar PMID:25741868
- WDR45: IAGP from ClinVar PMID:23176820
- WWC3: IAGP from ClinVar PMID:25741868
- ZBTB10: IAGP from ClinVar PMID:25741868
- ZBTB18: IAGP from ClinVar PMID:27598823
- ZMYND11: IAGP from ClinVar PMID:25741868
- ZNF532: IAGP from ClinVar PMID:25741868

Genes annotated directly: IAGP from ClinVar (48):
- ACTB (actin beta)
- ADNP (activity dependent neuroprotector homeobox)
- AFF2 (ALF transcription elongation factor 2)
- AHCTF1 (AT-hook containing transcription factor 1)
- ASPM (assembly factor for spindle microtubules)
- BAZ2B (bromodomain adjacent to zinc finger domain 2B)
- BFSP2 (beaded filament structural protein 2)
- CAMK2A (calcium/calmodulin dependent protein kinase II alpha)
- CHMP1A (charged multivesicular body protein 1A)
- CLCN4 (Cl-/H+ antiporter 4)
- COL2A1 (collagen type II alpha 1 chain)
- DMBX1 (diencephalon/mesencephalon homeobox 1)
- ERF (ETS2 repressor factor)
- FLNA (filamin A)
- FRMPD4 (FERM and PDZ domain containing 4)
- GAB1 (GRB2 associated binding protein 1)
- GNL2 (G protein nucleolar 2)
- GPD1 (glycerol-3-phosphate dehydrogenase 1)
- KDM5B (lysine demethylase 5B)
- KDM6A (lysine demethylase 6A)
- KIF16B (kinesin family member 16B)
- KMT2D (lysine methyltransferase 2D)
- KMT5B (lysine methyltransferase 5B)
- MED13 (mediator complex subunit 13)
- MSL3 (MSL complex subunit 3)
- NAA15 (N-alpha-acetyltransferase 15, NatA auxiliary subunit)
- NRP2 (neuropilin 2)
- NSD1 (nuclear receptor binding SET domain protein 1)
- OLFM3 (olfactomedin 3)
- POLR3B (RNA polymerase III subunit B)
- PORCN (porcupine O-acyltransferase)
- PRMT7 (protein arginine methyltransferase 7)
- PTCHD1 (patched domain containing 1)
- SIN3A (SIN3 transcription regulator family member A)
- SLC6A1 (solute carrier family 6 member 1)
- SMC1A (structural maintenance of chromosomes 1A)
- SMC3 (structural maintenance of chromosomes 3)
- SREBF2 (sterol regulatory element binding transcription factor 2)
- STXBP1 (syntaxin binding protein 1)
- TAF1 (TATA-box binding protein associated factor 1)
- TFE3 (transcription factor binding to IGHM enhancer 3)
- TRIO (trio Rho guanine nucleotide exchange factor)
- TTI2 (TELO2 interacting protein 2)
- USP9X (ubiquitin specific peptidase 9 X-linked)
- WDR72 (WD repeat domain 72)
- ZDHHC9 (zDHHC palmitoyltransferase 9)
- ZEB2 (zinc finger E-box binding homeobox 2)
- ZIC1 (Zic family zinc finger 1)

Further genes annotated to more specific terms (121):
ACTG1, ACTR1B, AGO1, ALDH7A1, ALMS1, ALX4, AMBN, AP4S1, ARMC9, ARVCF, ATP1A2, ATP7A, BASP1, BBS1, BCKDK, BPTF, CACNA1C, CACNA1E, CDH3, CFTR, CHD4, CHD8, CHN1, COL4A2, COL7A1,
COLEC11, CRYBB2, CUL4B, CUX1, DIAPH1, DOCK7, DPAGT1, EFL1, EHMT1, EZH1, EZH2, FER, FMO3, FOXL2, FRA10AC1, GFER, GMPPB, H1-4, HERC1, HERC2, HNRNPK, IDUA, IFT57, KCNV2, KIF5C,
KMT2A, KRT9, MAFB, MASP1, MED12, MIPEP, MKS1, MRE11, MTFMT, MTOR, MYCN, NDUFA10, NDUFAF8, NEB, NFASC, NLGN4X, NUDT2, ODAD3, OTOGL, PAFAH1B1, PAK3, PAPSS1, PIGO, PIGQ, PIK3CA,
PLA2G6, PNPT1, PPFIA3, PURA, RAB5B, RHOA, RIT1, RLIM, RNU4-2, RNU6ATAC, ROBO3, RTN2, SACS, SALL4, SAMD9L, SDHA, SETD5, SGSH, SH2B1, SHOX, SLC17A5, SLC25A46, SLC26A2, SLC30A9, SMPD4,
SOBP, SYT1, TAF6, TANGO2, TBL1XR1, TMEM208, TNRC6B, TOGARAM1, TRA2B, TRRAP, TSPEAR, TUBA8, TUBB, TUBB4A, TUSC3, TYR, UGP2, UNC13A, VWF, ZC4H2, ZNF865
